Set: abnormal myeloid leukocyte morphology
Species: Mus musculus (genes given as human orthologs)
Database: Harmonizome dataset MPO Gene-Phenotype Associations
Description: any structural anomaly of a cell of the monocyte, granulocyte, or mast cell lineage (Mammalian Phenotype Ontology, MP_0008250)
Link: http://www.informatics.jax.org/searches/Phat.cgi?id=MP:0008250
Set type: phenotype
Association: gene-phenotype associations from phenotyping studies of knockout mice
Measurement: association by various assays depending on phenotype

Genes (606):
ADGRE1, EGR1, MMP9, CNN2, ARHGEF5, BGLAP, EPG5, IL2RB, RB1, BAG3, EBF1, VCP, CAMK4, GALC, CTSV, NXNL1, TINF2, TRPV5, SERPINB1, NFKBIA, GCNT1, MSX2, AKR1A1, ITGB7, NKX2-3,
SELE, FARP2, CSF2RB, LIPA, CHRNA7, RUNX2, TNF, RELB, ITGA4, FBLIM1, MDM2, FOSL2, CNTF, TNFRSF11A, IFITM1, BATF3, GPR55, MFSD8, BCR, NAMPT, NLRP12, IL4, GCNT4, DUSP1, MYL12A,
LEPR, PLSCR1, TBK1, PILRA, PTH, SPI1, KMT2E, CTBS, ATP2A2, CMKLR1, KITLG, MSI2, C3AR1, MAPKAPK2, OTUB2, CCL7, ABCG5, ST6GAL1, ARID4A, ADIPOQ, B3GNT6, MDK, NRAS, EPX, ZBTB46,
ACVR2A, RAG2, SELP, CD81, TET1, WDR1, RUNX1, CCL11, GPC3, TMUB1, CR2, KMT2A, APC, WAS, PFDN1, ELMOD1, SPINK5, CPA3, BCL6, ACP2, IL20RA, USP25, CHD7, SIN3B, DSG3,
NDUFS4, F3, FHIT, NFKB1, TNFAIP3, CERS6, DKK2, AMPD3, TPSAB1, FOXP3, MYD88, BTK, FBN1, CX3CR1, ADRB2, LDLR, ERCC8, ITGB2, IL13RA1, AHR, SQSTM1, HCK, MECOM, LDHA, HRG,
GIT2, CSF1, IGHM, SIGLEC15, MMP2, SORBS1, GPR68, IFNAR1, IL9, SBNO2, LTB4R, TBXT, PTCH2, PRKCD, PLA2G3, DCK, GALNT1, VCAM1, MFAP5, HSD17B4, CBFB, NFKB2, ID1, ATP7B, FFAR2,
IAPP, KIT, JDP2, SLC35C1, CSF1R, MC4R, KL, SHARPIN, ABCG1, C3, MYB, SH2B3, PTGER4, CX3CL1, IRF8, NOS1, ITGAM, GIMAP1-GIMAP5, PIK3CD, NLRP3, CXCR2, TWSG1, SLC29A3, IFNG, PTN,
SPTA1, OGG1, BIRC3, PLA2G15, IL3, LTBR, RAD50, PLCD1, TCIRG1, INPP4B, DIDO1, SOCS3, FGFR3, CSF2, LUM, STAT6, ESRRA, NR3C1, RIOX2, ATP6V0A1, CLDN18, NPC1, VTCN1, SRGN, DCC,
TOMM5, JAK2, CCL13, MAN2B1, CCR4, NOS2, FASTK, CYP19A1, ICAM1, IL1R1, PLAC8, FLT3LG, SHCBP1, PDK4, GRN, PLEKHG1, CLCA1, ZFPM1, SPNS2, PTPN2, THBS1, RUNX3, THRB, EN1, CHI3L1,
SPRED1, ADAM8, GJC2, LYZ, CORO1A, IFNB1, NCOR2, PTRH2, TREM1, ATP1A3, NQO2, TNFSF11, HSPG2, HPRT1, INPP5D, TLR5, TCF7, IL6ST, LGALS3, BMAL1, FOXN1, RAG1, ADGRE5, S100A9, KERA,
PROX1, LIMD1, RIC1, FES, TRAF6, CAMP, CREBBP, CP, CSF3R, SMPD1, PLP1, ZDHHC13, CERK, BHLHE41, AR, IL5RA, PREX1, BACH2, IL17A, IL36RN, MITF, LSP1, PTPN6, CLEC10A, PTPRE,
STK4, TSPAN2, CCNE1, KDM5A, GNAI2, CCBE1, LRP5, POMT1, RELA, CCR1, MYH9, PIK3C2A, DIAPH1, HMGA1, CD207, PPM1D, PTGER2, DRD2, RARRES2, MXD1, CDKN1A, SUMF1, LYST, LIF, FBXO4,
CSF3, IRS1, TSPAN33, SIRT7, DCSTAMP, IL22, TRIB2, TIPE2, MAP3K14, ITGB6, SUCO, SETD5, RAC2, PTGDS, PSAP, CHST15, IL10, INS, ARSA, SGPL1, AGER, IL33, PLA2G4A, FCER1A, STAT5A,
XYLT1, CCR5, MEFV, ANK1, HCST, LRRK2, CD19, NQO1, ATP6V0D2, TIMP2, SERPINB2, PLAT, FCGR2A, ESR1, SFTPD, CD68, PML, GPRC5C, BCL2L11, ABCD1, NDST2, CXCR4, RFX5, POSTN, IDUA,
GSX1, CTSE, CEBPE, P2RX7, MRC1, GGT1, COL10A1, GPSM3, IGF2, NF1, GLMP, LMO2, IL25, PSTPIP2, DLL1, CEBPA, GBA1, PRF1, CXCL6, LCN2, CYP1A1, SETMAR, RABGEF1, ZEB1, SMAP1,
NFE2L2, ERCC2, NGFR, AGR2, CD200, CLCN7, CCR6, CARTPT, CXCL14, GNPTAB, IL21R, GFI1, TNIP1, CTSK, SPPL2A, AIRE, STEAP4, ZFP36, MANBA, IL17RA, ITGAL, KISS1R, LAT, PTGDR, GJD4,
TNFRSF11B, IL23A, IL4R, NEDD4L, ARHGAP15, ASL, RAB27A, PTGS2, TNFRSF1B, ENTPD5, SERPINE1, HR, PRKAG1, HDC, GAB2, MGAT4B, DOK3, ABCB1, USP21, NFKBIB, PEX7, C4A, NPC2, TLX1, GPR183,
CTNNB1, SCTR, CEBPB, SENP1, GADD45A, TRIB1, GPC2, IL13, IL2RG, LEP, PTPN11, SGMS2, SAMD9L, RASSF2, GFUS, MIR122, CD47, ANKH, TGM2, GATA1, CD40LG, OSCAR, SPP1, ABHD12, FZD9,
B9D1, KCNA5, SPARC, TNFRSF1A, GSN, NAGLU, CD101, TRPM2, THRA, LRRK1, SOS1, STAT1, CNOT3, ESR2, WDR37, NLRC3, CCR3, GSE1, PGR, PRKDC, SLC4A2, TP53, MFAP2, PIK3CG, ITGB3,
EP300, LYN, ZFP36L2, NPM1, IL18, JAM3, FASLG, HHEX, FLT3, HJV, RBP1, HOXB8, IL34, CAV1, CLEC2D, IL33R, CCL3L3, LITAF, NFE2, NCKAP1L, MTOR, CD300A, HMGN5, PLCG2, SELPLG,
TRAF2, IL10RB, SLC37A4, SELL, BCL3, IKZF1, CD34, TLR4, CISH, SOAT1, LBR, ANKRD11, MRPL54, ERCC6, UNC13D, FAS, NPR3, CTSD, IL36R, G6PC3, SFRP1, SMAD3, B4GALT1, HAX1, TYROBP,
GIMAP6, ARHGEF4, SIGLEC8, RAF1, SSTR4, CCR2, MIR223, TOB2, PRPH2, EPAS1, PTGDR2, PRSS50, MTHFD1, HIVEP3, SPIC, FUT4, E2F4, CCN3, MPZ, SIPA1, KLF15, ADGRF5, CLEC4E, PRG2, LAIR1,
MYSM1, ASXL1, FOS, MX1, MIF, LILRB4, VCF1, IER3, UACA, IL17RB, LIFR, PITX3, STX11, PTHLH, HOXA5, CDH5, PDLIM7, JAK3, SCMH1, SYK, GNMT, CD40, RHO, TET2, NOD2,
TMC6, PLA2G10, NFATC2IP, ABCD2, NPY2R, OED, RGS10, IL5, TMEM64, IL6, ALOX15, BCL6B, NEU1, ARSG, MPO, TGFB1, SCYL1, CYP27B1, RIGI, PCSK1, MAEA, SH3BP2, ABHD5, CD44, SOCS1,
IRAK3, C5AR1, TIMP1, REL, PTPRC, IL7
